GO term: thiamine binding
Species: Schizosaccharomyces pombe
Database: Gene Ontology annotations
Description: Binding to thiamine (vitamin B1), a water soluble vitamin present in fresh vegetables and meats, especially liver.
Identifier: GO:0030975
Synonyms: thiamin binding; vitamin B1 binding
Parent terms: is a vitamin binding; is a cation binding; is a alcohol binding; is a heterocyclic compound binding; is a sulfur compound binding
Aspect: molecular function
Evidence codes: IEA electronic annotation

Genes annotated directly (1):
- tnr3 (thiamine diphosphokinase Tnr3/ Nudix hydrolase fusion protein): enables, IEA
